metaphase
Homo sapiens, Harmonizome dataset GeneRIF Biological Term Annotations

The cell cycle phase, following prophase or prometaphase in higher eukaryotes, during which chromosomes become aligned on the equatorial plate of the cell. (Gene Ontology, GO_0051323)

Set type: biological term
Association: gene-biological term associations from literature-supported statements describing functions of genes
Measurement: association by literature curation

Genes (54):
- CALM1 (calmodulin 1)
- ASF1A (anti-silencing function 1A histone chaperone)
- FYN (FYN proto-oncogene, Src family tyrosine kinase)
- TERF1 (telomeric repeat binding factor 1)
- ECT2 (epithelial cell transforming 2)
- REEP4 (receptor accessory protein 4)
- MMP14 (matrix metallopeptidase 14)
- BRCA2 (BRCA2 DNA repair associated)
- NPM1 (nucleophosmin 1)
- MAD2L1BP (MAD2L1 binding protein)
- NDE1 (nudE neurodevelopment protein 1)
- CDH1 (cadherin 1)
- EML3 (EMAP like 3)
- PTMA (prothymosin alpha)
- SGO1 (shugoshin 1)
- AURKB (aurora kinase B)
- SKA1 (spindle and kinetochore associated complex subunit 1)
- FRA16D (fragile site, aphidicolin type, common, fra(16)(q23.2))
- SKA2 (spindle and kinetochore associated complex subunit 2)
- CD177 (CD177 molecule)
- PRC1 (protein regulator of cytokinesis 1)
- H1-5 (H1.5 linker histone, cluster member)
- PABPC1L (poly(A) binding protein cytoplasmic 1 like)
- RPS6KA3 (ribosomal protein S6 kinase A3)
- BCR (BCR activator of RhoGEF and GTPase)
- TPPP (tubulin polymerization promoting protein)
- ERH (ERH mRNA splicing and mitosis factor)
- PAK4 (p21 (RAC1) activated kinase 4)
- ZWILCH (zwilch kinetochore protein)
- ATM (ATM serine/threonine kinase)
- REEP3 (receptor accessory protein 3)
- TOP2A (DNA topoisomerase II alpha)
- CAMK2A (calcium/calmodulin dependent protein kinase II alpha)
- CDK1 (cyclin dependent kinase 1)
- XPO1 (exportin 1)
- SKA3 (spindle and kinetochore associated complex subunit 3)
- SIRT1 (sirtuin 1)
- ZWINT (ZW10 interacting kinetochore protein)
- HDAC1 (histone deacetylase 1)
- ERCC6L (ERCC excision repair 6 like DNA helicase)
- HOXA1 (homeobox A1)
- NUMA1 (nuclear mitotic apparatus protein 1)
- DLGAP5 (DLG associated protein 5)
- PLK1 (polo like kinase 1)
- CDC25C (cell division cycle 25C)
- CALR (calreticulin)
- H3C2 (H3 clustered histone 2)
- TOP3B (DNA topoisomerase III beta)
- PIK3CB (phosphatidylinositol-4,5-bisphosphate 3-kinase catalytic subunit beta)
- HECW2 (HECT, C2 and WW domain containing E3 ubiquitin protein ligase 2)
- RAB11FIP5 (RAB11 family interacting protein 5)
- BOD1 (biorientation of chromosomes in cell division 1)
- RAPGEF3 (Rap guanine nucleotide exchange factor 3)
- MUS81 (MUS81 structure-specific endonuclease subunit)
